COPS2 human tf ARCHS4 coexpression
Homo sapiens, Enrichr library ARCHS4 TFs Coexp

Set type: genes whose expression correlates most with the named gene across public RNA-seq samples
Resource: http://amp.pharm.mssm.edu/archs4

Genes (299):
CCNA2, IMPDH2, EIF3H, RSL1D1, HNRNPLL, PTGES3, LDHB, ARHGAP11A, PRPF40A, ORC3, DLD, HAUS6, SMS, DHH, RNMT, TTK, WDR75, NDUFAF4, NSA2, KPNA4, RDX, TOMM70, SS18, BCAT1, KIF11,
RUMY4, FERMT2, SMC2, SLC2A3P2, IARS1, PPP4R2, GGCT, MAPK6, MRPL50, CDCA2, HSPA8, RAB10, UTP15, PRND, TIMM17A, RLIG1, LRPPRC, NUP37, PPP1CC, HSD17B12, BZW1, KTN1, AK6, TNPO1, HSPE1-MOB4,
RAD21, HSP90AB1, DEK, ILF2, PUS7, TOMM20, SRSF3, HSPD1, IDE, XPO1, NOC3L, SGO2, GMPS, SINHCAF, XRCC5, EIF4B, VPS35, TMPO, SNRPE, IPO5, NCKAP1, SP3, URI1, RAN, ABCE1,
YWHAZ, CALU, NFYB, BTF3, CBX3, ATAD1, PSMA3, CCT2, H2AZ1, HBS1L, RP5-1047A19.6, MORF4L1, ZC3H15, ADH5, SEC11A, BUB1, RIOK1, TRMT6, UTP6, HSP90B1, NOP58, MPHOSPH10, LDHA, VDAC2, G3BP1,
PPAT, HSPA9, CSE1L, ST13, PAK1IP1, PRDX6, DHX15, SMC3, UBE2V2, HNRNPA2B1, DHX9, NARS1, DLGAP5, DDX21, SEPTIN10, MRPS35, EIF3J, TSLIG3A, MTX3, CCT5, DKC1, NOLC1, HMMR, IBTK, VDAC3,
HNRNPR, GNAI3, DPM1, RYK, USP14, CNIH1, ERGIC2, RP11-446H18.1, BCLAF1, WNT5A, MAK16, CSNK1G3, CSNK2A1, MRPL3, NAA25, SMARCAD1, SLC38A2, SSR3, BCCIP, LMAN1, LARP4, SRSF1, HNRNPC, YES1, VPS26A,
ETF1, SMC4, GLO1, CCT8, NOL10, KPNA2, NAE1, HLTF, FXR1, CIP2A, RAB3GAP1, KIF18A, KCTD9, BCAS2, NCBP1, PSMA2, GMNN, DCAF13, DDX18, PSMA4, CCNG1, DCTN4, RPL5, TIMCC, API5,
OLA1, DPH5, BRIX1, EPRS1, MED21, TSR1, FBXO5, MTHFD2, ZNF772, HNRNPA1, NAA15, TRMT10C, MAD2L1, EIF2S3, TIPRL, TENT4B, GTF2F2, NRK, ADSS2, G3BP2, OSTC, SUMO1, PSMD12, IPO7, LARS1,
VDAC1, SMARCA5, PRDX3, CEBPZ, TCEA1, MRPL39, EIF4E, CCT4, DCP2, PPA2, PPID, MOSPD1, GDI2, ATG5, TCP1, EIF2S1, SET, GTPBP4, LTV1, SUMO2, GALNT1, XPOT, NIFK, UFM1, CENPE,
KIF14, DESI2, UBA2, RRAS2, RLIM, METAP2, WDR36, CCNB1, EIF2A, CTNNAL1, ZFR, YIPF5, EIF1AX, PTRH2, ECT2, TWF1, ARL5B, CNBP, VBP1, NUDT21, DEPDC1, BAG2, SPDL1, RSL24D1, COPB1,
QSER1, C11orf58, CCT6A, NCAPG, NUDCD1, EIF3E, PAICS, TIGD2, SUPT16H, SERBP1, CACYBP, MORF4L2, MTREX, NAA50, NRAS, FARSB, GART, KIF5B, ASPM, EIF3M, HEATR1, RTRAF, DNAJA2, PGM3, AHCTF1,
CANX, CDV3, KIF23, EEF1A1, RARS1, ATP5PB, HAT1, BUB3, EIF3A, PUM3, RAB5A, PPIL1, TARS1, OPA1, ASNS, WDR12, SSB, PSMD14, SYNCRIP, MMADHC, GNPNAT1, TRIM59, PRRC1, TXNDC17
